Organism: Drosophila melanogaster
Source: Alliance of Genome Resources disease annotations
Evidence codes: IEA electronic annotation

Associated genes (1):
- Atpalpha (Na pump alpha subunit): implicated via orthology, IEA based on ATP1A3 (Hsa)

Disease: developmental and epileptic encephalopathy 99
A developmental and epileptic encephalopathy characterized by onset of seizures in early childhood that has material basis in heterozygous mutation in the ATP1A3 gene on chromosome 19q13.
Identifier: DOID:0070385
Synonyms: DEE99; early infantile epileptic encephalopathy 99
Parent terms: is a autosomal dominant disease; is a developmental and epileptic encephalopathy
